Organism: Saccharomyces cerevisiae
Source: YeastEnrichr library Cellular Component AutoRIF
Set type: genes linked to the term through PubMed papers that mention both

Genes (80):
MUK1 MSB2 ATM1 SEC14 CDC24 MYO3 OSH2 SEC66 VPS34 MSB3 HOG1 HXT3 VPS9 SEC22 PEX3 AGA2 ACT1 CMD1 STE11 SEC62 CHC1 PRP2 POM152 STE24 CDC31
SEC72 STE20 SEY1 YBT1 INP1 PBS2 CKI1 TIR1 CDC42 SEC61 ACP1 YVC1 MCA1 BEM1 NDT80 TIM21 ARP2 SLN1 LAA1 KES1 MUP1 DNM1 YPK2 YPT53 VPS13
TAT2 YPT7 ITR1 RHO5 SHO1 PDR5 ATG12 HKR1 ATG21 VPS21 FAF1 COQ8 PRC1 EDE1 DAN1 SDA1 SEC63 ERG27 IME2 OPY2 RIM21 SCEI YPT52 MPS3 ATG5
ATG16 VPH1 PRP3 UBI4 AQR1

Set: membrane
